# Villous cytotrophoblast:Placenta

Organism: Homo sapiens
Source: Enrichr library CellMarker Augmented 2021
Set type: marker genes of a cell type
Resource: http://biocc.hrbmu.edu.cn/CellMarker/

Genes (99):
- MCM10 (minichromosome maintenance 10 replication initiation factor)
- HNRNPU (heterogeneous nuclear ribonucleoprotein U)
- HSPD1 (heat shock protein family D (Hsp60) member 1)
- MCM2 (minichromosome maintenance complex component 2)
- MTHFD1 (methylenetetrahydrofolate dehydrogenase, cyclohydrolase and formyltetrahydrofolate synthetase 1)
- NUF2 (NUF2 component of NDC80 kinetochore complex)
- CDC20 (cell division cycle 20)
- XRCC5 (X-ray repair cross complementing 5)
- NUCLEOLIN (nucleolin multifunctional protein)
- CCNA2 (cyclin A2)
- CKAP5 (cytoskeleton associated protein 5)
- NAT10 (N-acetyltransferase 10)
- NASP (nuclear autoantigenic sperm protein)
- DHFR (dihydrofolate reductase)
- PAICS (phosphoribosylaminoimidazole carboxylase and phosphoribosylaminoimidazolesuccinocarboxamide synthase)
- MAD2L1 (mitotic arrest deficient 2 like 1)
- LMNB2 (lamin B2)
- KIF2C (kinesin family member 2C)
- LIN9 (lin-9 DREAM MuvB core complex component)
- CCT6A (chaperonin containing TCP1 subunit 6A)
- CBX2 (chromobox 2)
- NPM1 (nucleophosmin 1)
- CCT3 (chaperonin containing TCP1 subunit 3)
- PDCD11 (programmed cell death 11)
- CAD (carbamoyl-phosphate synthetase 2, aspartate transcarbamylase, and dihydroorotase)
- KIF4A (kinesin family member 4A)
- NOLC1 (nucleolar and coiled-body phosphoprotein 1)
- KDM1A (lysine demethylase 1A)
- MSH6 (mutS homolog 6)
- PPAT (phosphoribosyl pyrophosphate amidotransferase)
- TRAIP (TRAF interacting protein)
- SET (SET nuclear proto-oncogene)
- MCM4 (minichromosome maintenance complex component 4)
- SMC1A (structural maintenance of chromosomes 1A)
- CDCA5 (cell division cycle associated 5)
- ZWINT (ZW10 interacting kinetochore protein)
- TCOF1 (treacle ribosome biogenesis factor 1)
- GINS2 (GINS complex subunit 2)
- INCENP (inner centromere protein)
- XRCC6 (X-ray repair cross complementing 6)
- TICRR (TOPBP1 interacting checkpoint and replication regulator)
- CCT7 (chaperonin containing TCP1 subunit 7)
- MCM6 (minichromosome maintenance complex component 6)
- FEN1 (flap structure-specific endonuclease 1)
- RAD54L (RAD54 like)
- CDC25A (cell division cycle 25A)
- PLK1 (polo like kinase 1)
- NONO (non-POU domain containing octamer binding)
- SSRP1 (structure specific recognition protein 1)
- HNRNPA1 (heterogeneous nuclear ribonucleoprotein A1)
- TUBB (tubulin beta class I)
- RRP1B (ribosomal RNA processing 1B)
- RRM1 (ribonucleotide reductase catalytic subunit M1)
- RUVBL1 (RuvB like AAA ATPase 1)
- MSH2 (mutS homolog 2)
- NCAPD3 (non-SMC condensin II complex subunit D3)
- RFC3 (replication factor C subunit 3)
- DNMT1 (DNA methyltransferase 1)
- TRAP1 (TNF receptor associated protein 1)
- GART (phosphoribosylglycinamide formyltransferase, phosphoribosylglycinamide synthetase, phosphoribosylaminoimidazole synthetase)
- PFAS (phosphoribosylformylglycinamidine synthase)
- RANBP1 (RAN binding protein 1)
- NCAPG2 (non-SMC condensin II complex subunit G2)
- PA2G4 (proliferation-associated 2G4)
- DSCC1 (DNA replication and sister chromatid cohesion 1)
- ILF3 (interleukin enhancer binding factor 3)
- WDHD1 (WD repeat and HMG-box DNA binding protein 1)
- FANCI (FA complementation group I)
- UNG (uracil DNA glycosylase)
- CCNF (cyclin F)
- CDC45 (cell division cycle 45)
- MCM7 (minichromosome maintenance complex component 7)
- UBE2T (ubiquitin conjugating enzyme E2 T)
- BUB1B (BUB1 mitotic checkpoint serine/threonine kinase B)
- RFC4 (replication factor C subunit 4)
- CDC6 (cell division cycle 6)
- TMPO (thymopoietin)
- CHAF1A (chromatin assembly factor 1 subunit A)
- POLA1 (DNA polymerase alpha 1, catalytic subunit)
- RECQL4 (RecQ like helicase 4)
- IPO9 (importin 9)
- MCM3 (minichromosome maintenance complex component 3)
- CDC7 (cell division cycle 7)
- ORC1 (origin recognition complex subunit 1)
- EXO1 (exonuclease 1)
- NCAPD2 (non-SMC condensin I complex subunit D2)
- CCT4 (chaperonin containing TCP1 subunit 4)
- TIMELESS (timeless circadian regulator)
- DHX9 (DExH-box helicase 9)
- PARP1 (poly(ADP-ribose) polymerase 1)
- NUP205 (nucleoporin 205)
- STMN1 (stathmin 1)
- HSP90AB1 (heat shock protein 90 alpha family class B member 1)
- SF3B3 (splicing factor 3b subunit 3)
- CDCA8 (cell division cycle associated 8)
- RFC5 (replication factor C subunit 5)
- SUPT16H (SPT16 homolog, facilitates chromatin remodeling subunit)
- XPO5 (exportin 5)
- NDC1 (NDC1 transmembrane nucleoporin)
